Anorchia
Homo sapiens, Rat Genome Database disease ontology annotations

Identifier: DOID:9008502
Synonyms: absence of testes; Anorchia, Familial; Congenital absence of testes; Empty scrotum; Testicular Regression, Embryonic; Testicular regression syndrome
Parent terms: is a 46,XY complete gonadal dysgenesis
Evidence codes: IAGP association of genotype and phenotype

Genes annotated directly (1):
- DHX37 (DEAH-box helicase 37): IAGP from OMIM; IAGP from ClinVar PMID:25741868
